Tamias palmeri: curated Gene Ontology annotations
Source: UniProt-GOA
Evidence codes: ISS sequence or structural similarity

mitochondrial inner membrane (cellular component, GO:0005743)
- MT-CO2 (Cytochrome c oxidase subunit 2): located in, ISS

respiratory chain complex IV (cellular component, GO:0045277)
- MT-CO2: part of, ISS

cytochrome-c oxidase activity (molecular function, GO:0004129)
- MT-CO2: enables, ISS; contributes to, ISS
